hepatitis
Xenopus tropicalis, Alliance of Genome Resources disease annotations

A liver disease that is characterized as an inflammation of the liver.

Identifier: DOID:2237
Parent terms: is a liver disease
Child terms with annotated genes: alcoholic hepatitis (38); viral hepatitis (166); Chronic Hepatitis (23)
Evidence codes: IEA electronic annotation

Associated genes (38):
- abo (ABO, alpha 1-3-N-acetylgalactosaminyltransferase and alpha 1-3-galactosyltransferase): implicated via orthology, IEA based on ABO (Hsa)
- abo.2 (ABO, alpha 1-3-N-acetylgalactosaminyltransferase and alpha 1-3-galactosyltransferase gene 2): implicated via orthology, IEA based on ABO (Hsa)
- abo.4 (ABO, alpha 1-3-N-acetylgalactosaminyltransferase and alpha 1-3-galactosyltransferase gene 4): implicated via orthology, IEA based on ABO (Hsa)
- ace (angiotensin I converting enzyme): marker via orthology, IEA based on Ace (Rno)
- alb (albumin): marker via orthology, IEA based on Afp (Rno)
- atp7b (ATPase, Cu++ transporting, beta polypeptide): implicated via orthology, IEA based on Atp7b (Rno)
- cp (ceruloplasmin (ferroxidase)): marker via orthology, IEA based on Cp (Rno)
- cps1 (carbamoyl-phosphate synthase 1): marker via orthology, IEA based on Cps1 (Rno)
- cxcl2 (C-X-C motif chemokine ligand 2): marker via orthology, IEA based on Cxcl1 (Rno)
- cxcl8a.2 (C-X-C motif chemokine ligand 8a gene 2): marker via orthology, IEA based on Cxcl2 (Rno)
- cxcl8b.2 (C-X-C motif chemokine ligand 8b gene 2): marker via orthology, IEA based on Cxcl2 (Rno)
- f5 (coagulation factor V (proaccelerin, labile factor)): marker via orthology, IEA based on F5 (Hsa); IEA based on F5 (Hsa), F5 (Rno)
- faslg (Fas ligand): marker via orthology, IEA based on FASLG (Hsa), Faslg (Rno)
- golm1 (golgi membrane protein 1): marker via orthology, IEA based on GOLM1 (Hsa)
- ifng (interferon gamma): implicated via orthology, IEA based on Ifng (Mmu)
- kit (KIT proto-oncogene receptor tyrosine kinase): marker via orthology, IEA based on Kit (Rno)
- krt18 (keratin 18, type I, gene 1): implicated via orthology, IEA based on KRT18 (Hsa)
- lipc (lipase C, hepatic type): implicated via orthology, IEA based on Lipc (Rno)
- LOC100491571 (histo-blood group ABO system transferase): implicated via orthology, IEA based on ABO (Hsa)
- LOC100491742 (histo-blood group ABO system transferase): implicated via orthology, IEA based on ABO (Hsa)
- LOC100491908 (histo-blood group ABO system transferase): implicated via orthology, IEA based on ABO (Hsa)
- LOC100492907 (histo-blood group ABO system transferase): implicated via orthology, IEA based on ABO (Hsa)
- LOC101734865 (histo-blood group ABO system transferase): implicated via orthology, IEA based on ABO (Hsa)
- LOC116406760 (histo-blood group ABO system transferase-like): implicated via orthology, IEA based on ABO (Hsa)
- met (MET proto-oncogene, receptor tyrosine kinase): marker via orthology, IEA based on Met (Rno); IEA based on MET (Hsa)
- nos2 (nitric oxide synthase 2): marker via orthology, IEA based on Nos2 (Rno)
- nthl1 (nth-like DNA glycosylase 1): marker via orthology, IEA based on Nthl1 (Rno)
- ogg1 (8-oxoguanine DNA glycosylase): marker via orthology, IEA based on Ogg1 (Rno)
- otc (ornithine transcarbamylase): marker via orthology, IEA based on Otc (Rno)
- pdcd1 (programmed cell death 1): marker via orthology, IEA based on PDCD1 (Hsa)
- pdcd10 (programmed cell death 10): marker via orthology, IEA based on PDCD10 (Hsa)
- plat (plasminogen activator, tissue): marker via orthology, IEA based on PLAT (Hsa)
- sell (selectin L): implicated via orthology, IEA based on Sell (Rno)
- slco1b3 (solute carrier organic anion transporter family member 1B3): marker via orthology, IEA based on Slco1b2 (Rno)
- tf (transferrin): implicated via orthology, IEA based on Tf (Rno)
- tnf (tumor necrosis factor): implicated via orthology, IEA based on Tnf (Rno)
- tsc2 (TSC complex subunit 2): marker via orthology, IEA based on Tsc2 (Rno)
- vwf (von Willebrand factor): marker via orthology, IEA based on VWF (Hsa)

Further genes annotated to more specific terms (184):
abca1, abcb11.2, abcc2, adar, adipoq, agt, ahr, aicda, akt1, apcs.2, apcs.3, apoa1, apoe, app, aurka, c2, ca1, ca2, ca9, ccl4, ccl5, ccnd1, ccnd2, ccr2, cd274,
cd68, cemip2, cldn1, clec4ml, clec6a, col1a1, cpt1a, crp.1, crp.2, ctla4, ctnnb1, cxcl10, cxcl8a, cxcl9, cyp27b1, cyp7a1, ddr1, dmbt1l, dnase1l2, dock8, eftud2, eif2ak2, eif2ak3, f2, fas,
fgf19, foxp3, ggt1, gpc3, gpt, gpt2, grap2, gstm1, gstt1, hmgcr, hras, ifnar1, ifnar2.2, ifnl3, ifnl3.4, igf2, il10, il10rb, il12b, il18, il1b, il2rb, il6, irf5, irf9,
itih4, itpa, jak1, keap1, krt8, ldlr, lep, lepr, lgals3, LOC100329164, LOC100485927, LOC100486737, LOC100489487, LOC100490602, LOC100491706, LOC100493140, LOC100493300, LOC100493406, LOC100494106, LOC100494743, LOC100494903, LOC100495359, LOC100495518, LOC100496615, LOC100496716,
LOC101730829, LOC101731336, LOC101731406, LOC101731511, LOC101732506, LOC101734074, LOC101734966, LOC105946710, LOC105946938, LOC108644478, LOC116406461, LOC116407927, LOC116408033, LOC116410450, LOC116410504, LOC116410505, LOC116410507, LOC116410508, LOC116410509, LOC116412419, lrp1, map4k4, mbl2, MGC147231, mhc1-uaa,
mhc1-uca, mhc2-daa, mhc2-dab, mpl, mthfr, mx1, myc, myd88, ncr3, nfkb1, nfkbia, nlrp12, nlrp3l, nqo1, nr0b2, nr1h4, pdia3, pkr2, pkr3, ppara, ppp1r15b, prdm1, prex2, prf1, prf1.2,
ptx3, samhd1, slc10a1, slc11a1, slc6a4, smad4, srebf1, stat1, stat2, stat3, stat3.2, stat4, sting1, tap1, tert, tgfb1, tlr2, tlr3, tlr9, tnfrsf1a, tnfsf13b, ugt1a1, usp18, vdr, vegfa,
vegfb, XB5769266, XB5802829, XB5857568, xilr1, xilr2, xrcc1, zc3h12a, zfhx3
